CCACCA tRNA nucleotidyltransferase activity
Macaca mulatta, Gene Ontology annotations

Catalysis of the reaction: a tRNA with a 3' CCA end + 2 CTP + ATP = a tRNA with a 3' CCACCA end + 3 diphosphate.

Identifier: GO:0160016
Parent terms: is a cytidylyltransferase activity; is a catalytic activity, acting on a tRNA
Aspect: molecular function
Evidence codes: IEA electronic annotation

Genes annotated directly (1):
- TRNT1 (tRNA nucleotidyl transferase 1): enables, IEA
